actin filament polymerization
Xenopus tropicalis, Gene Ontology annotations

Assembly of actin filaments by the addition of actin monomers to a filament.

Identifier: GO:0030041
Synonyms: actin polymerization
Parent terms: is a actin polymerization or depolymerization; is a protein polymerization
Aspect: biological process
Evidence codes: IBA biological aspect of ancestor; IEA electronic annotation

Genes annotated directly (4):
- arpc2 (actin related protein 2/3 complex subunit 2): acts upstream of or within, IEA | involved in, IBA
- arpc4 (actin related protein 2/3 complex subunit 4): acts upstream of or within, IEA
- catip (ciliogenesis associated TTC17 interacting protein): acts upstream of or within, IEA
- was (WASP actin nucleation promoting factor): acts upstream of or within, IEA

Genes annotated directly: involved in, IBA (8):
cobl diaph1 diaph2 diaph3 fam107a ttc17 washc3 washc5
